Organism: Saccharomyces cerevisiae S288C
Source: Gene Ontology annotations
Aspect: biological process
Evidence codes: IBA biological aspect of ancestor; IDA direct assay; IEA electronic annotation; IMP mutant phenotype

Genes annotated directly (5):
- CTK3 (Ctk3p): involved in, IDA PMID:9110987; IEA
- MTF1 (RNA polymerase specificity factor): involved in, IMP PMID:31980825
- CTK1 (cyclin-dependent serine/threonine protein kinase CTK1): involved in, IDA PMID:9110987
- CTK2 (Ctk2p): involved in, IDA PMID:9110987; IBA
- BUR2 (Bur2p): involved in, IBA

Further genes annotated to more specific terms (71):
- EAF5 (Eaf5p)
- LEO1 (Paf1-complex subunit LEO1)
- ESA1 (NuA4 histone acetyltransferase complex catalytic subunit ESA1)
- SIN4 (Sin4p)
- SPT5
- RTF1 (RNA polymerase-associated protein)
- CAF40 (CCR4-NOT core subunit CAF40)
- CSE2 (Cse2p)
- FKH2 (forkhead family transcription factor FKH2)
- NUT2 (mediator complex subunit NUT2)
- NPL3 (mRNA-binding protein NPL3)
- RGR1 (Rgr1p)
- CDC36 (CCR4-NOT core subunit CDC36)
- RPT6 (proteasome regulatory particle base subunit RPT6)
- YKE2 (tubulin-binding prefolding complex subunit YKE2)
- MED6 (mediator complex subunit MED6)
- GIM5 (Gim5p)
- MED4 (Med4p)
- CCR4 (CCR4-NOT core exoribonuclease subunit CCR4)
- PAF1 (Paf1p)
- EAF7 (Eaf7p)
- SRB4 (Srb4p)
- CDC39 (CCR4-NOT core subunit CDC39)
- SPT6 (chromatin-remodeling histone chaperone SPT6)
- NUT1 (Nut1p)
- SRB2 (Srb2p)
- THO2 (Tho2p)
- EAF3 (Eaf3p)
- MED8 (RNA polymerase II mediator complex subunit MED8)
- CTR9 (Ctr9p)
- CAF130 (CCR4-NOT core subunit CAF130)
- CET1 (polynucleotide 5'-phosphatase)
- ASF1 (nucleosome assembly factor ASF1)
- BUD27 (prefoldin-like protein)
- PDP3 (Pdp3p)
- NOT5 (CCR4-NOT core subunit NOT5)
- ROX3 (Rox3p)
- SRB7 (Srb7p)
- MED7 (mediator complex subunit MED7)
- CDC73 (Cdc73p)
- SPT4
- SRB6 (Srb6p)
- SOH1 (mediator complex subunit SOH1)
- HPR1 (Hpr1p)
- RSC6 (Rsc6p)
- NAP1 (histone chaperone NAP1)
- DST1
- MED1 (Med1p)
- PFD1 (prefolding complex chaperone subunit)
- GCN5 (histone acetyltransferase GCN5)
- MED2 (Med2p)
- RPH1 (Rph1p)
- VPS34 (phosphatidylinositol 3-kinase VPS34)
- TFG1 (transcription factor IIF subunit TFG1)
- JHD1
- HMT1 (protein-arginine omega-N methyltransferase HMT1)
- SRB5 (Srb5p)
- GAL11 (Gal11p)
- SUB1 (chromatin-binding transcription coactivator SUB1)
- NOT3 (CCR4-NOT core subunit NOT3)
- KIN28 (TFIIH complex serine/threonine-protein kinase subunit KIN28)
- PGD1 (Pgd1p)
- XRN1 (chromatin-binding exonuclease XRN1)
- SGV1 (cyclin-dependent serine/threonine protein kinase SGV1)
- MED11 (Med11p)
- YNG1 (Yng1p)
- MOT2 (CCR4-NOT core ubiquitin-protein ligase subunit MOT2)
- POP2 (CCR4-NOT core DEDD family RNase subunit POP2)
- GIM3 (tubulin-binding prefolding complex subunit GIM3)
- VPS15 (ubiquitin-binding serine/threonine protein kinase VPS15)
- RPT4 (proteasome regulatory particle base subunit RPT4)

GO term: positive regulation of DNA-templated transcription, elongation
Any process that activates or increases the frequency, rate or extent of transcription elongation, the extension of an RNA molecule after transcription initiation and promoter clearance by the addition of ribonucleotides catalyzed by a DNA-dependent RNA polymerase.
Identifier: GO:0032786
Synonyms: positive regulation of DNA-dependent transcription, elongation; positive regulation of transcription elongation, DNA-dependent
Parent terms: is a regulation of DNA-templated transcription elongation; is a positive regulation of DNA-templated transcription
Regulates: positively regulates DNA-templated transcription elongation
Child terms with annotated genes: positive regulation of transcription elongation by RNA polymerase II (68); positive regulation of transcription elongation by RNA polymerase I (10)
